Organism: Mus musculus
Source: miEAA, miRPathDB GO Biological process mature

microRNAs (4):
mmu-miR-151-3p, mmu-miR-206-3p, mmu-miR-378b, mmu-miR-463-3p

microRNA set: mitochondrion organization
